Organism: Mus musculus
Source: miEAA, GO Annotations indirect mature

microRNAs (2):
- mmu-miR-30e-5p
- mmu-miR-9-5p

microRNA set: histone H2AK119 ubiquitin ligase activity (GO:0140862)
